pre-mRNA 3'-splice site binding
Candidozyma auris, Gene Ontology annotations

Binding to a pre-mRNA 3' splice site sequence.

Identifier: GO:0030628
Synonyms: pre-mRNA 3' splice site binding
Parent terms: is a pre-mRNA binding
Aspect: molecular function
Evidence codes: IEA electronic annotation

Genes annotated directly (1):
- B9J08_002908: enables, IEA
